Gene set: hsa-miR-323b-5p
Species: Homo sapiens
Database: Harmonizome dataset TargetScan Predicted Nonconserved microRNA Targets
Link: http://www.targetscan.org/cgi-bin/targetscan/vert_70/targetscan.cgi?mirg=hsa-miR-323b-5p
Set type: microRNA
Association: target gene-microRNA associations predicted using nonconserved miRNA seed sequences
Measurement: association by computational motif search

Genes (201):
ZNF879, FHIP1A, CNMD, DPH3, SFRP5, IGLL5, TIGAR, CLEC4D, TBC1D23, IL1A, STK38, ZNF552, EGLN1, UBXN2B, MPC1, ALDOB, ZNF814, DPP3, CORO2A, TSNAX, TXNL1, SLC4A8, CALB1, SLC39A9, TOGARAM1,
SCN11A, SLC25A36, SERF2, CENPN, ABCC1, FGFBP2, SCMH1, PEBP1, ALG9, SNTB1, METTL6, TP53INP2, ZMYM3, KLHL12, KCTD9, C9orf72, SAV1, LILRA6, CLASP2, MSL3, MXD1, MEOX2, GGA2, ZNF850, OAS2,
HOMEZ, SETD5, FAM161B, IPMK, GLRA2, TNFSF10, KRT33B, PRAF2, TRPS1, SMIM12, TMEM117, PROS1, SIGLEC15, SNX29, CASP9, SLAMF6, FAM241A, DLG2, ABTB3, WDR3, RCOR1, DENND11, HAUS6, PCTP, FMN2,
ALG2, CYP1B1, ABCC2, CTSO, C1QTNF5, MRPL45, MXI1, OSBPL7, MUC22, FGD2, UMPS, BORCS8, TTC23L, HSPD1, ALPK3, CEBPG, FOXS1, EBLN2, NUMBL, SYN2, TSPAN11, HSD17B11, ATAD2B, RHOBTB2, ITGA6,
MDM2, REST, TGDS, SHANK2, ZNF90, PHLDA1, GBP1, SERPINB2, ATP6V1G1, KY, CHTF8, SKAP2, ZBTB8A, MPIG6B, SLC13A5, MRPS14, CCNK, MPDZ, DNAJB5, LPP, ZNF396, KCNJ16, MAML3, NKX3-1, ATP1B4,
ABLIM2, ANTXR1, INSM1, DGAT1, SMARCA5, ARF1, LRRIQ3, NXPH2, PGAP2, RBMX, FBXO5, UBE2W, UMODL1, CCDC3, FAT2, FOXA1, MTX3, NTRK2, ARHGAP6, PTGS1, SAT1, AQP1, RILPL2, OOSP2, SOST,
UNC5C, GTPBP10, MCHR2, FBXW5, KDM6A, ASB13, TRA2A, KLHL9, TMTC3, CDKN2B, SPATA31D3, AK4, C1QTNF8, PPAT, PDS5B, MFRP, MIS12, SPATA31D4, GATC, PAX3, CDH12, WDR20, SLC25A23, NUP210, HAPLN4,
GRM5, CFAP92, KIAA0513, HYCC2, PM20D2, CDC42SE1, CERKL, PPM1E, MCF2L2, FAM221A, LPAR1, AAGAB, ACAT1, TRIM7, NHLH2, TRMT6, SLC46A3, PAPSS2, SLC10A2, TMEM174, PCBP2, TUBG2, PALM, IL6ST, CDC50B,
THBD
